PD083440
Homo sapiens, Probes & Drugs

Targets (4):
- FOLA: biochemical pActivity 5.54
- DHFR (dihydrofolate reductase): biochemical pActivity 6.54
- THYA: biochemical pActivity 7.89
- TYMS (thymidylate synthetase): biochemical pActivity 8.2
